T & B cell development, activation (M62.0)
Homo sapiens, Blood transcription modules (Li and others, 2014)

Genes (44):
- ADCY9 (adenylate cyclase 9)
- ALKAL2 (ALK and LTK ligand 2)
- ASIC1 (acid sensing ion channel subunit 1)
- CAMK2D (calcium/calmodulin dependent protein kinase II delta)
- CCN2 (cellular communication network factor 2)
- CD1B (CD1b molecule)
- CD3E (CD3 epsilon subunit of T-cell receptor complex)
- CD3G (CD3 gamma subunit of T-cell receptor complex)
- CD7 (CD7 molecule)
- CD9 (CD9 molecule)
- CSRP2 (cysteine and glycine rich protein 2)
- EBF1 (EBF transcription factor 1)
- ELOVL4 (ELOVL fatty acid elongase 4)
- FKBP14 (FKBP prolyl isomerase 14)
- GAB1 (GRB2 associated binding protein 1)
- GH1 (growth hormone 1)
- GPM6B (glycoprotein M6B)
- GXYLT2 (glucoside xylosyltransferase 2)
- HHIP (hedgehog interacting protein)
- ICOSLG (inducible T cell costimulator ligand)
- LOC100130458
- LOC100132741
- LOC284757
- LRP12 (LDL receptor related protein 12)
- MAL (mal, T cell differentiation protein (MAL blood group))
- NAV1 (neuron navigator 1)
- NDST3 (N-deacetylase and N-sulfotransferase 3)
- NTRK2 (neurotrophic receptor tyrosine kinase 2)
- OGN (osteoglycin)
- PSD3 (pleckstrin and Sec7 domain containing 3)
- PTK2 (protein tyrosine kinase 2)
- PXYLP1 (2-phosphoxylose phosphatase 1)
- RGL1 (ral guanine nucleotide dissociation stimulator like 1)
- RNF150 (ring finger protein 150)
- SAMD13 (sterile alpha motif domain containing 13)
- SCD (stearoyl-CoA desaturase)
- SH2D1A (SH2 domain containing 1A)
- STK32B (serine/threonine kinase 32B)
- TCL1A (TCL1 family AKT coactivator A)
- TRAT1 (T cell receptor associated transmembrane adaptor 1)
- UBASH3A (ubiquitin associated and SH3 domain containing A)
- VPREB1 (V-set pre-B cell surrogate light chain 1)
- VPREB3 (V-set pre-B cell surrogate light chain 3)
- VSIG10 (V-set and immunoglobulin domain containing 10)
